# kinocilium

Organism: Drosophila melanogaster
Source: Gene Ontology annotations
Aspect: cellular component
Evidence codes: IEA electronic annotation

A nonmotile primary cilium that is found at the apical surface of auditory receptor cells. The kinocilium is surrounded by actin-based stereocilia.

Genes annotated directly (2):
- Cdc14 (Cell division cycle 14): located in, IEA
- Rsph9 (Radial spoke head protein 9): located in, IEA

Identifier: GO:0060091
Parent terms: is a neuron projection; is a 9+2 non-motile cilium; part of stereocilium bundle; part of organelle
